Organism: Homo sapiens
Source: Harmonizome dataset Pathway Commons Protein-Protein Interactions
Set type: interacting protein
Association: protein-protein associations from low-throughput or high-throughput protein-protein interaction data
Measurement: association by data aggregation

Genes (10):
- AMHR2 (anti-Mullerian hormone receptor type 2)
- ARL8B (ARF like GTPase 8B)
- COPS5 (COP9 signalosome subunit 5)
- EGFR (epidermal growth factor receptor)
- ETV5 (ETS variant transcription factor 5)
- PCSK5 (proprotein convertase subtilisin/kexin type 5)
- SMAD1 (SMAD family member 1)
- SMAD5 (SMAD family member 5)
- SMAD9 (SMAD family member 9)
- ZMAT2 (zinc finger matrin-type 2)

Gene list: AMH
anti-Mullerian hormone. Anti-Mullerian hormone is a member of the transforming growth factor-beta gene family which mediates male sexual differentiation. Anti-Mullerian hormone causes the regression of Mullerian ducts which would otherwise differentiate into the uterus and fallopian tubes. Some mutations in the anti-Mullerian hormone result in persistent Mullerian duct syndrome. [provided by RefSeq, Jul 2008] (NCBI Entrez Gene Database, 268)
Link: http://www.ncbi.nlm.nih.gov/gene/268
